Organism: Rattus norvegicus
Source: Gene Ontology annotations
Aspect: biological process
Evidence codes: IBA biological aspect of ancestor; ISO sequence orthology

Genes annotated directly (3):
- Fam222a (family with sequence similarity 222, member A): acts upstream of or within, ISO
- Tgfbr1 (transforming growth factor, beta receptor 1): involved in, IBA
- Gabrb3 (gamma-aminobutyric acid type A receptor subunit beta 3): acts upstream of or within, ISO

GO term: vascular endothelial cell proliferation
The multiplication or reproduction of blood vessel endothelial cells, resulting in the expansion of a cell population.
Identifier: GO:0101023
Parent terms: is a endothelial cell proliferation
